# Paroxysmal cold hemoglobinuria

Organism: Homo sapiens
Source: Enrichr library Rare Diseases GeneRIF ARCHS4 Predictions
Set type: genes associated with a disease
Resource: https://www.ncbi.nlm.nih.gov/gene/about-generif

Genes (200):
ABCA7, ABTB1, AC018755.18, ACSL1, ADAM8, ADGRE2, ADGRE5, ADGRG3, AKNA, ALOX5, ANXA11, AOAH, AP5B1, APBB1IP, APOBR, AQP9, ARAP1, ARHGAP25, ARHGAP27, ARHGAP30, ARHGAP4, ARHGAP45, ARHGAP9, ARRB2, ATG16L2,
BCL3, C5AR1, CCDC88B, CCR1, CD300LB, CD4, CD53, CDC42SE1, CEACAM3, CFP, CHST15, CORO1A, COTL1, CPPED1, CSF2RB, CSK, CTDSP1, CTSS, CXCR1, CYBA, CYBB, CYTH1, CYTH4, DOCK2, DOK3,
DPEP2, DYSF, EFHD2, EHBP1L1, EHD1, ELF4, ELL, EVI2B, FCGR3A, FCGRT, FERMT3, FGR, FMNL1, FPR1, FPR2, FRAT1, GBP2, GLIPR2, GLT1D1, GMIP, GNAI2, GPSM3, GRK2, GRK6, GRN,
HCK, HCLS1, HK3, HLA-A, HLA-B, HLA-E, HRH2, ICAM3, IL10RA, IL17RA, IL6R, IRF1, ITGAM, ITGAX, KLF13, LAPTM5, LCP1, LCP2, LGALS9, LILRA1, LILRA6, LILRB2, LILRB3, LITAF, LRP10,
LRRC25, LSP1, LYN, MAN2B1, MAP3K3, MGAT1, MMP25, MNDA, MOB3A, MPEG1, MX2, MYD88, MYO1F, MYO1G, MYO9B, NADK, NBEAL2, NCF1, NCF1B, NCF1C, NCF2, NCF4, NCKAP1L, NFAM1, NINJ1,
NLRC4, NOD2, NPL, OGFR, OSCAR, P2RY13, PARVG, PIK3CD, PIK3R5, PILRA, PLBD1, PLCB2, PLEKHO2, PPM1M, PPP1R18, PRKCD, PTAFR, PTPN6, R3HDM4, RAC2, RASGRP4, RASSF5, RHOG, RIN3, RNF149,
RPS6KA1, SBNO2, SECTM1, SELPLG, SH3BP1, SHKBP1, SIGLEC14, SIGLEC5, SIGLEC9, SIPA1, SIRPB1, SIRPB2, SLC15A3, SMAP2, SPI1, STAT6, STK40, STX11, STXBP2, SUN2, TAP1, TBXAS1, TCIRG1, TGFB1, THEMIS2,
TLN1, TLR2, TLR8, TMEM127, TNFAIP2, TNFRSF10C, TNFRSF14, TNFRSF1A, TNFRSF1B, TNIP1, TREML2, TRIM25, TYK2, TYMP, TYROBP, UNC13D, UNC93B1, VASP, VNN2, VSIR, WAS, WIPF1, XPO6, ZDHHC18, ZYX
